Organism: Bos taurus
Source: Gene Ontology annotations
Aspect: biological process
Evidence codes: IEA electronic annotation

Genes annotated directly (2):
- HPSE (heparanase): involved in, IEA
- TRADD (TNFRSF1A associated via death domain): involved in, IEA

Further genes annotated to more specific terms (2):
TGFB2, WNT5A

GO term: positive regulation of hair follicle development
Any process that activates or increases the frequency, rate or extent of hair follicle development.
Identifier: GO:0051798
Synonyms: up regulation of hair follicle development; up-regulation of hair follicle development; upregulation of hair follicle development
Parent terms: is a positive regulation of developmental process; is a positive regulation of multicellular organismal process; is a regulation of hair follicle development
Regulates: positively regulates hair follicle development
Child terms with annotated genes: positive regulation of hair follicle maturation (2)
